# muscular dystrophy

Organism: Homo sapiens
Source: Enrichr library OMIM Expanded
Set type: genes associated with a disease
Resource: http://www.omim.org/downloads

Genes (109):
ADCY1 ADCY2 ADCY5 ADORA2A ADRB2 AHR AIP AKAP13 ANO5 APC ARHGEF4 ARNT AXIN2 BUB1 CAV1 CAV3 CCND1 CDK1 CDX2 CEBPA CGA COL6A1 COL6A2 COL6A3 CREB1
CREBBP CRHR1 CSNK2A1 CSNK2A2 CTBP1 CTNNB1 CXCR2 DMD DNAJB6 DRD1 DRD2 DYSF EGFR EMD EP300 FKRP FKTN FOS FSHMD1A FUS GIPC1 GNAI2 GNAQ GNAS GTF2B
HDAC2 HMGA2 HNF1A HNF1B HNF4A HNRNPDL HSP90AA1 IGF1R IQGAP1 JAK1 JAK2 KPNA2 LAMA2 LARGE1 LHB LHCGR LMNA MDC1B MEN1 MYF6 MYOT NCOR2 NFKB1 NHERF1 NR2F1
OPRD1 PABPN1 PIK3R1 PLAG1 PLEC PLIN4 POMT1 POU2F1 PPARA PPP2CA PRKACA PTGIR PTK2 PTPN13 PTPRK PTPRU RELA RGS18 SELENON SGCA SGCB SGCD SGCG SMAD1 STAT3
TCAP TFAP2A THRA TNPO3 TRIM32 TSHB TSHR TTN VIPR1
